Set: TG(14:0/20:2n6/18:3(6Z,9Z,12Z))
Species: Homo sapiens
Database: Harmonizome dataset HMDB Metabolites of Enzymes
Link: http://www.hmdb.ca/metabolites/HMDB42587
Set type: metabolite
Association: protein-metabolite associations by manual literature curation
Measurement: association by literature curation

Genes (34):
LIPC PLB1 LIPF APOB CES1 LPL MGLL MOGAT2 DGAT1 PNLIPRP2 APOA1 MTTP CPT2 LIPG APOA5 CPT1A MOGAT1 CEL PNLIP SLC27A1 PNLIPRP1 PNPLA4 CD36 MOGAT3 LIPE
APOE P4HB DGAT2 CPT1B LIPA APOC3 CETP PNPLA3 APOA4
